Organism: Homo sapiens
Source: miEAA, miRPathDB GO Biological process mature

microRNAs (4):
hsa-miR-10a-5p, hsa-miR-10b-5p, hsa-miR-127-3p, hsa-miR-27a-3p

microRNA set: negative regulation of fibroblast apoptotic process
